microRNA set: Graves Disease
Species: Homo sapiens
Database: miEAA, MNDR precursor

microRNAs (12):
- hsa-mir-203a
- hsa-mir-509-1
- hsa-mir-663a
- hsa-mir-124-3
- hsa-mir-371a
- hsa-mir-1184-1
- hsa-mir-486-1
- hsa-mir-151a
- hsa-mir-451a
- hsa-mir-1972-1
- hsa-mir-664a
- hsa-mir-124-2
